Organism: Homo sapiens
Source: Harmonizome dataset DepMap CRISPR Gene Dependency
Set type: cell line
Association: gene-cell line associations by sensitivity of cell line to gene knockdown
Measurement: relative cell proliferation

Genes (668):
MTM1, SIX6, FAM174B, OR1J4, CALM2, DPF3, ZNF280B, ACAA1, SCP2, FBXO34, ENTPD5, TARS3, FN3KRP, BMP15, PPM1A, PTGDR, RAB31, PEX26, ZNF853, OGFOD3, LZTFL1, KCNG1, NUDT6, ZNF565, EBF4,
PTGS1, HSD3B2, QRICH2, SEC23A, TOM1L2, TM7SF3, TIGAR, CDHR1, ZNF84, MYOM2, NIBAN2, NPDC1, NQO2, MAGEA1, ZNF79, ALPI, USP25, SPATA3, GPAM, PEX2, PIP5KL1, SH3BGRL3, ABCD1, ACBD5, FAM151B,
LRRC15, NIF3L1, UGT3A1, STK10, DRD3, HSD17B4, C15orf62, ZNF34, CXCR2, UGT1A4, OR1N2, PEX10, RAP1A, GCM2, SCN4B, TLDC2, SLC26A11, TCF23, FAM180A, ARMC9, ACOX1, RTN2, MBNL2, ELAPOR2, NUCKS1,
SBF1, CLCNKB, SPTBN1, NUDT2, CBR3, ST14, CUL4B, ARHGAP5, RAB11FIP3, GANC, DCXR, STK36, PRRT3, SLC35A5, SLC8A3, KLHL36, CLNK, EPS8, PGF, PRKD1, WDR38, TBC1D30, OR4F15, LRRC61, AXL,
CCDC127, IFT56, CHSY1, PRSS1, ALDH1A1, OR4A16, SERPINB6, HEATR4, PASK, NID2, DENND6A, ABCD4, PPP2R5E, MYO9A, SLC22A12, BMP4, NUP210L, PDE8B, GPX2, EMP1, CEP128, TCEAL9, CELSR3, FOXN4, ZNF627,
GRAMD2A, ABHD12B, ST18, HOXD9, CORO1C, IL17RE, PRRX2, KRTAP15-1, TTLL5, GFAP, ANKRD28, HLA-DPB1, ARHGEF10, KCNIP2, TCEA3, RTN4, FAM162A, VAMP7, KIAA0232, HPX, EFNB2, WWC1, SYCE3, UGT1A3, DENND11,
TENT5D, FAM234B, ZFYVE1, RBM5, BRMS1L, LTB, RALGPS1, E2F2, CHRNE, OR5D18, SLC39A3, GALM, ZNF284, LCE3C, PNPLA1, ATP2B3, LCN2, EMP3, TBCCD1, IMPACT, KLHL18, ADH6, ASIC5, ZNF550, CASP4,
MRAP, CDH12, GPR15LG, UNCX, PEX13, CSPG5, MAP7D2, MCTP1, RPH3A, UCK1, ZNF410, NUMB, ZC3HAV1L, OSCAR, TEPSIN, PRR35, TMEM64, CCDC33, LMAN2, KRTAP19-3, DNAJA2, PEX6, WASF1, SLPI, SYCP3,
OCM, GPR137B, HSPA12A, GSTCD, OR5K1, ANKRD17, AGBL5, CD320, ZNF600, IQGAP1, NTMT1, MAP3K6, AMIGO2, C1QTNF6, OR52K2, CATSPER1, PARD6B, ENOPH1, GPR32, GRIK5, DISP2, SOST, SPECC1L, HSPA1L, PRAMEF14,
FEM1C, COL7A1, TAL2, DNAJC5B, MAP3K1, NOX1, SLC22A6, PHYH, GLUL, SYNE1, C8orf76, NMB, HACL2, KCNIP1, PHF20, MICB, KIR2DL1, E2F1, TOMM20L, MCRIP2, PLAC8, RAET1G, NR1D1, TRIM62, SLC35D4,
AWAT2, KLRC1, CD248, TM9SF4, CPNE1, RNF44, CIZ1, KLF4, JAZF1, ACOT6, ICAM5, ARHGAP29, IL21, GBX1, WFDC2, CNNM2, SLURP1, PRG4, COQ8B, CCNP, NR1I2, ZNF646, TMSB4X, DPEP1, WWP2,
RPS6KA3, DEFB116, SCGB1D2, TENT5C, SMAGP, PM20D2, C1QTNF3, SERPINE3, SELE, B3GNT4, GPX8, ZNF514, VPS4B, ZNF418, ARMH4, NPHS1, RDH10, OR2T29, SLN, IQCF3, TAF9, ITCH, MACF1, SLC44A1, NMI,
KIF4B, TTC7A, RHOXF2, PEX12, OR1G1, MAP3K7CL, CYP1A1, OR1K1, DTD2, DNAJB1, TMEM14C, SPTBN2, CCDC34, CEP250, ANKRD13A, OR5L2, OR52N5, BBLN, SLC4A1, SMIM8, SPIC, ZNF114, NAA40, OR6Y1, ASIP,
GH2, KLHL14, F12, PCDH1, RAD54B, F11, ZNF337, LYSMD2, CYP1A2, CHRNA3, CKAP4, OR5B12, USP26, CLDN16, OR5H2, UBN2, SMIM12, ASXL3, OR5B2, TAS2R43, SORCS2, ZNF37A, RALGAPA1, TRAPPC2L, GNG2,
ZNF777, CLN6, COL2A1, TNF, ARHGAP36, ASPSCR1, SIX4, NKX2-5, PPARGC1B, CHST8, KCNE2, PSMF1, CLEC4M, GIMAP2, KATNA1, HSPA13, PIGU, GPRC5A, CLCN5, MEIS3, DKK4, RNF144B, ACTR3B, HCAR1, SIDT2,
PEX3, ARID3C, C8G, POLQ, DIRAS1, KRT10, CACNG6, NCK1, GPRC6A, RBM15B, PKIB, SPHKAP, GGA3, XCL2, LAD1, OR13F1, GPR155, ATL1, TRPC1, SSTR4, ATP2B2, APOBEC1, SLC4A11, KIF21B, NCOA6,
KCNF1, RBM27, DHX35, ZFYVE9, MCRIP1, ZFP91, FAM161B, MARK1, HIC1, UACA, NPS, CASR, ATP6V1G2, SESN3, MUSK, KLK3, ZCCHC17, ACSM6, CXCL1, PAQR5, LCN10, GALNT9, OSGEPL1, RILPL2, RHD,
SYT14, SCGB2A2, LSM14B, ZNF383, HTR5A, RILPL1, CYB5R4, PDIA5, CEP112, PPP2R5A, NME4, SURF4, SERPINB1, LUZP2, BPIFB4, NSD2, SPDYA, ABCB5, ZXDB, PRG3, VPS37B, FAM120C, ADAMTS8, HAGHL, KCTD12,
SLC39A4, SELL, CNOT7, CSN3, PABPN1L, PELI2, NANOS3, AGAP9, PPM1F, AHDC1, PAN2, OR10A2, CLDN5, ARRDC5, SLC25A52, TCAF1, LCE1B, DEFB131A, UBR3, TRIM32, MMP26, ZNF891, INSL5, RHBDF1, ABHD1,
ZNF503, VRTN, STAT6, CNOT4, CGNL1, OR13D1, VSX2, MMEL1, GUCY1A1, MAN2A1, LATS1, HESX1, OBI1, FGD5, SLC6A12, UVRAG, DOK3, FBXO36, BBOF1, ZNF285, CLEC2L, SPP2, CLIC2, ACTA2, MSH2,
PARD3, WBP4, IL2, RCC2, RNH1, SRRM5, COMMD7, ZNF177, SLC9C1, CTNS, KRTAP23-1, SMARCD3, TRPM1, LCN12, NEB, CCDC138, TNFRSF9, PIEZO1, CCDC78, TSLIG3C, OLFML2A, GJD3, MROH1, PEX1, GPR19,
JDP2, JMJD8, MYD88, IDS, OR52A1, CST2, OR4D2, UPB1, OR5P3, TMEM276, RNF32, SLC27A4, PLEC, SEC23IP, ANK3, MYBPH, KIF26A, GGT7, SST, GZF1, AGO3, NEURL4, HCRTR1, C20orf144, WNT8A,
PKN3, PCDHA5, RASAL2, PML, PEX19, CATSPERQ, C19orf67, OR51A2, CNTNAP1, CAMK1G, KANK4, KISS1R, OR9Q2, ASRGL1, ABCB11, KRTAP13-4, HCN2, HS3ST5, TTYH2, SAMHD1, C1orf185, RABEPK, TSPAN15, KCNK16, KTN1,
RDH8, FN3K, DRC10, AGAP1, SMC1B, EPN2, STRBP, IRS4, MAP4K4, PIP4P2, OR7G2, CCL8, PTPN5, PSKH2, AZI2, ZNF576, OR2Y1, SS18, SP110, KRT27, DPY19L2, SH3RF2, USP17L10, ZNF354B, PSAP,
CSF2, ASPM, RYR1, SND1, PCED1A, TAP2, MUC12, EEIG1, OR5K3, VASH1, DEFB114, SETD9, SULT2A1, SPATA9, GSTZ1, OR2S2, SOWAHD, GALNT5, LYZL4, EPB41L2, COLGALT1, HCK, COG6, H2AZ2, CNKSR3,
PLLP, LRRN4CL, FOXP2, EFNA1, TRIP12, RIN2, ACSL4, CALM3, C6orf58, OR2V2, MICAL1, TMEM95, PYGM, CEACAM1, ARHGEF3, TMEM174, GLIS2, NHEJ1, PNMA1, ZNF468, SYNE2, VDAC3, GNAT1, NACC1, KANK2,
OR13C4, UTS2, ARSF, TP53I3, PPP1R3A, DBNDD1, ABHD12, CIITA, NFKBIA, TOP1MT, ABRAXAS1, WHAMM, C17orf67, SLC16A14, GSDMA, ZNF169, C8A, AGPAT4

Gene set: NCIH2291
Lung Adenocarcinoma cell line (Cancer Dependency Map)
Link: https://depmap.org/portal/cell_line/ACH-000718
